FOXP1 21924763 CHIPSEQ HESC HUMAN
Homo sapiens, ChEA3, literature ChIP-seq library

Content: genes bound by the factor in one published ChIP-seq study

Putative targets (3528):
A2ML1 AAAS AADAT AARSD1 AASDH ABCA3 ABCA5 ABCA7 ABCB10 ABCB4 ABCB6 ABCB9 ABCE1 ABCF1 ABCF2 ABCF3 ABHD11 ABHD12 ABHD13 ABHD14A ABHD14B ABHD16A ABHD17A ABHD8 ABLIM2
ABLIM3 ABR ABT1 ABTB2 ACAA1 ACAD8 ACADSB ACAP1 ACBD4 ACER2 ACLY ACO1 ACOT13 ACOT2 ACOT6 ACOT7 ACOX3 ACSS2 ACTB ACTL6B ACTN4 ACTR1A ACTR3 ACVR1B ACY1
ADAM15 ADAM17 ADAM23 ADAM9 ADAMTS1 ADAP2 ADAT2 ADAT3 ADCK5 ADD1 ADD2 ADGRB1 ADGRG1 ADGRG3 ADGRG5 ADGRV1 ADHFE1 ADI1 ADK ADM ADNP ADORA1 ADPGK ADRA1A ADRA1D
ADRA2A ADRM1 AFTPH AGER AGO1 AGPAT1 AGPAT3 AGTPBP1 AHCTF1 AHCY AHCYL1 AHDC1 AHNAK AHSP AIDA AIFM2 AIPL1 AIRE AJUBA AK3 AK9 AKAP1 AKAP5 AKAP8L AKIRIN1
AKR1B15 AKR7A2 AKT1S1 AKT3 ALCAM ALDH16A1 ALDH3A1 ALDH3B1 ALDH4A1 ALG13 ALG14 ALG3 ALG5 ALG6 ALG8 ALKBH3 ALKBH4 ALKBH5 ALLC ALOX12B ALOXE3 ALPL AMER3 AMFR AMH
AMIGO1 AMOTL1 AMOTL2 ANAPC10 ANAPC13 ANAPC16 ANAPC2 ANAPC4 ANGPTL5 ANKAR ANKK1 ANKLE1 ANKRA2 ANKRD10 ANKRD13B ANKRD23 ANKRD34A ANKRD35 ANKRD36 ANKRD39 ANKRD46 ANKRD53 ANKRD6 ANKRD9 ANTKMT
ANXA11 ANXA9 AP1AR AP1G2 AP1M2 AP2A1 AP2M1 AP3B1 AP3M2 AP4M1 AP4S1 APBA1 APBB3 APC2 API5 APLF APLNR APLP1 APOA1 APOA4 APOBR APOC3 APOL1 APOL2 APOO
APP APPL2 AQP2 AQP5 AQP6 AQR ARF1 ARF6 ARFGAP3 ARFGEF2 ARFIP1 ARHGAP1 ARHGAP26 ARHGAP4 ARHGAP9 ARHGEF1 ARHGEF11 ARHGEF12 ARHGEF15 ARHGEF16 ARHGEF17 ARHGEF35 ARHGEF5 ARID3B ARIH1
ARL2BP ARL3 ARL4A ARL6IP4 ARL6IP5 ARMC1 ARMC2 ARMC5 ARPC1A ARPC3 ARPC4 ARPC4-TTLL3 ARRB1 ARRDC2 ARRDC3 ARTN ARX ASAH1 ASB10 ASB8 ASCC1 ASCL2 ASCL4 ASF1A ASF1B
ASGR1 ASGR2 ASIC4 ASMTL ASNS ASNSD1 ASPDH ASPG ASPH ASPHD1 ASPSCR1 ASXL1 ASXL2 ATAD2 ATAD2B ATF3 ATF4 ATF6B ATG16L1 ATG16L2 ATG2B ATG4B ATL3 ATMIN ATN1
ATOX1 ATP12A ATP13A1 ATP1A2 ATP2A1 ATP5F1B ATP5F1D ATP5MC1 ATP5MC2 ATP5ME ATP5MGL ATP5PD ATP5PF ATP6V0B ATP6V1A ATP6V1C1 ATP6V1D ATP6V1E1 ATP6V1G2 ATP8B3 ATPAF2 ATR ATRIP ATXN7L2 ATXN7L3
AUH AUP1 AURKB AUTS2 AXIN2 B3GALNT2 B3GAT2 B3GLCT B3GNT2 B3GNT6 B3GNT9 B4GALT2 B4GALT5 B4GALT7 BABAM1 BACE1 BACH2 BAD BAMBI BANF1 BANP BARHL1 BARHL2 BARX2 BAZ2A
BBC3 BBIP1 BBS4 BBS9 BCAN BCAS4 BCKDHA BCKDK BCL10 BCL11A BCL11B BCL2L11 BCL2L12 BCL2L13 BCL2L2 BCL2L2-PABPN1 BCL6 BCL9L BCLAF1 BECN1 BEST4 BET1L BFAR BFSP1 BFSP2
BGLAP BHLHE40 BICDL1 BICDL2 BIK BIRC2 BIRC6 BIRC7 BLOC1S5 BLTP2 BMF BMP2K BOLA2 BOLA2B BOLA3 BPTF BRD3 BRF1 BRI3 BRI3BP BRIX1 BRMS1 BROX BSCL2 BSG
BSN BSPRY BTAF1 BTBD18 BTBD19 BTBD7 BTG1 C1QBP C1QTNF5 C1QTNF6 C2CD4A C3AR1 C5AR2 CA11 CA5A CA7 CA9 CAB39 CAB39L CABP1 CACNA1B CACNA1C CACNA1G CACNA1S CACNG3
CADM1 CADM3 CALB2 CALCOCO1 CALM1 CALM2 CALML6 CAMK2N2 CAMKK2 CAMLG CAPN12 CAPN14 CAPNS1 CAPRIN1 CAPRIN2 CARD10 CARD9 CARM1 CARMIL1 CARS2 CASKIN2 CASP3 CASP8AP2 CASP9 CASTOR3P
CATSPERG CAV3 CBLL1 CBLN3 CBR4 CBX2 CBX6 CBX7 CBX8 CC2D1A CC2D1B CCAR2 CCBE1 CCDC102A CCDC106 CCDC107 CCDC116 CCDC117 CCDC14 CCDC140 CCDC157 CCDC159 CCDC17 CCDC183 CCDC24
CCDC28A CCDC51 CCDC78 CCDC85B CCDC86 CCDC9 CCDC92 CCDC97 CCN1 CCN2 CCNB1IP1 CCND1 CCNG2 CCNI CCNK CCNL1 CCPG1 CCR10 CCT3 CCT6A CCT8 CD151 CD19 CD248 CD300LD
CD52 CD68 CD79A CDC14A CDC25B CDC37 CDC37L1 CDC42BPB CDC42EP2 CDC42EP4 CDC42SE1 CDC42SE2 CDC50A CDC73 CDCA3 CDCA5 CDH15 CDH2 CDH24 CDHR2 CDIPT CDK11A CDK11B CDK3 CDK7
CDK8 CDK9 CDKN1C CDKN2D CDS2 CDX2 CEACAM16 CEACAM19 CEBPA CEBPB CEBPE CELA1 CELF1 CELSR2 CELSR3 CEMIP CEND1 CENPA CENPB CENPM CENPT CENPU CENPV CEP120 CEP126
CEP135 CEP164 CEP170 CEP20 CEP250 CEP290 CEP350 CEP63 CERS2 CETN1 CETP CFAP100 CFAP184 CFAP65 CFAP70 CFAP97 CFB CFD CFDP1 CFHR3 CFI CFL1 CGB3 CGRRF1 CHAC1
CHCHD1 CHCHD3 CHD1 CHD1L CHD2 CHD4 CHD7 CHD9 CHIC2 CHMP1B CHMP2A CHMP4A CHMP4B CHMP6 CHMP7 CHPF CHPF2 CHRD CHRDL2 CHRFAM7A CHRNA1 CHRNA2 CHRNB1 CHRNG CHST11
CHTF8 CHTOP CIAO2A CIB2 CILK1 CILP2 CIMAP1A CIMIP2A CIPC CIRBP CISD3 CISH CITED2 CKAP2 CKAP5 CKMT1A CKS2 CLCN2 CLCN3 CLCN6 CLCNKA CLCNKB CLDN1 CLDN2 CLDN6
CLDN9 CLEC11A CLEC16A CLEC18B CLEC18C CLEC3B CLIC1 CLIC4 CLIP2 CLK2 CLK3 CLN3 CLN5 CLP1 CLPS CLRN2 CLSTN1 CLTB CLTC CLU CLUL1 CMC1 CMTR1 CMTR2 CNBP
CNGA3 CNIH1 CNIH2 CNKSR2 CNKSR3 CNN2 CNNM2 CNOT10 CNOT3 CNOT8 CNPY4 CNST CNTFR CNTNAP1 CNTNAP2 CNTNAP3 COA7 COG2 COL11A2 COL12A1 COL13A1 COL1A1 COL22A1 COL26A1 COL5A3
COL6A3 COMMD2 COMT COMTD1 COPA COPG2 COPS2 COPS6 COPS7A COPS9 COPZ2 COQ4 COQ7 COQ8A CORO1A CORO6 COX19 COX20 COX5A COX6A1 COX8C COXFA4L2 CPAP CPEB3 CPN2
CPNE1 CPNE3 CPNE4 CPSF1 CPT1A CPT1B CPT1C CPT2 CRABP2 CRACR2B CRB2 CRBN CREB3L4 CREBL2 CRELD1 CRIPT CRIPTO CRKL CRLF1 CRTC2 CRYBA2 CRYBG2 CRYM CSAD CSDC2
CSF3R CSKMT CSMD2 CSNK1A1 CSRNP2 CST6 CSTB CT62 CTCF CTDNEP1 CTDP1 CTDSP1 CTDSPL2 CTNNB1 CTNNBIP1 CTRC CTSW CTU1 CTU2 CTXN1 CUEDC2 CUL1 CUL3 CUL9 CUTA
CUX1 CX3CR1 CXCL12 CXCL2 CXXC4 CYB561D1 CYB5D1 CYB5D2 CYB5R3 CYC1 CYGB CYP11A1 CYP20A1 CYP27B1 CYP2F1 CYP2W1 CYRIB CYTH2 DAAM1 DAB2 DACT3 DAG1 DALRD3 DAND5 DAPK3
DARS1 DAZAP1 DBF4 DBN1 DBP DCAF10 DCAF13 DCAF17 DCAF5 DCAF6 DCAF8L1 DCAKD DCDC1 DCP1A DCST1 DCST2 DCTD DCTN3 DCTN5 DCTPP1 DCXR DDA1 DDAH2 DDB1 DDIT4
DDN DDX18 DDX39A DDX39B DDX41 DDX46 DDX51 DDX55 DDX59 DECR1 DEDD DEFA1 DEFA1B DEFA3 DEFB103A DEFB103B DEFB4A DENND10 DENND4A DENND4B DENND6A DENND6B DEPDC1B DEPDC5 DEPTOR
DERL2 DERL3 DESI2 DET1 DEXI DGCR2 DGCR6 DGCR8 DGKZ DHFR2 DHRS13 DHRS3 DHTKD1 DHX15 DHX16 DHX32 DHX33 DHX34 DHX35 DHX37 DHX40 DHX58 DHX8 DIAPH1 DIDO1
DIMT1 DIRAS1 DISP2 DISP3 DKK1 DLG4 DLK2 DLL1 DLL3 DLL4 DLX1 DLX2 DMPK DMRTB1 DNAH10 DNAH8 DNAI1 DNAI4 DNAJB11 DNAJB12 DNAJB2 DNAJB6 DNAJB9 DNAJC10 DNAJC11
DNAJC16 DNAJC17 DNAJC21 DNAJC24 DNAJC6 DNAJC7 DNAL1 DNASE1L2 DND1 DNLZ DNMT3B DOCK4 DOK2 DOK3 DOP1A DPF1 DPF2 DPH1 DPH2 DPH7 DPP7 DPP8 DPYSL5 DQX1 DRC2
DRG1 DRG2 DSCC1 DSN1 DSTN DSTYK DTWD1 DTWD2 DTX4 DUOX1 DUOX2 DUOXA1 DUOXA2 DUS3L DUSP1 DUSP10 DUSP11 DUSP16 DUSP23 DUSP3 DUSP4 DUSP6 DVL2 DXO DYNC1H1
DYNC2I1 DYNC2I2 DYNLL1 DYNLT2 DYNLT4 E2F2 E2F6 E4F1 EAPP EARS2 EBF1 EBF3 EBF4 ECI1 ECT2 EDEM2 EEA1 EEF1A1 EEF1AKMT3 EEF1B2 EEF1G EEF2 EEF2K EEPD1 EFCAB11
EFCAB9 EFEMP2 EFHC1 EFNA4 EFNA5 EFNB2 EFNB3 EFR3B EGFLAM EGLN2 EGR1 EGR4 EHBP1L1 EHD2 EHD3 EHD4 EID2 EID2B EIF1AD EIF1AX EIF2B1 EIF2B4 EIF2B5 EIF2D EIF2S1
EIF3D EIF3J EIF4A1 EIF4A2 EIF4B EIF4E2 EIF4EBP3 EIF4G2 EIF4G3 EIF4H EIF5A EIF5B EIF6 EIPR1 ELAC2 ELANE ELAVL3 ELK4 ELN ELOF1 ELOVL2 ELOVL3 ELOVL5 ELOVL6 EMILIN1
EML2 EML6 EMP3 ENC1 ENDOV ENKUR ENO2 ENOSF1 ENOX2 ENPP3 ENPP7 ENTPD2 ENTPD4 ENTPD8 ENTR1 ENTREP3 EP400 EPB41L4B EPB41L5 EPC1 EPC2 EPG5 EPHA3 EPHB4 EPHX2
EPN3 EPO EPRS1 EPS8 EPS8L3 ERBB2 ERBB3 ERBIN ERCC1 ERH ERI1 ERLIN2 ERO1B ERVFRD-1 ESAM ESCO1 ESRP2 ESYT1 ETFBKMT ETHE1 EVI5 EVI5L EVPL EVX1 EXD2
EXD3 EXO1 EXOC2 EXOC7 EXOSC2 EXOSC3 EXOSC5 EXOSC6 EXOSC8 EXT2 EXTL2 F2 F3 FADS1 FADS2 FAHD2A FAHD2B FAM120B FAM131B FAM131C FAM133B FAM151B FAM162A FAM167A FAM171A1
FAM186A FAM186B FAM187B FAM199X FAM3C FAM43A FAM53B FAM53C FAM86B1 FAM89B FAM8A1 FAM90A1 FANCB FANCG FANCM FANK1 FAR1 FAU FBF1 FBXL15 FBXL16 FBXL18 FBXL19 FBXL6 FBXL8
FBXO15 FBXO2 FBXO31 FBXO34 FBXO38 FBXO42 FBXO44 FBXO48 FBXO6 FBXO9 FBXW2 FCAR FCGR1A FCGR1BP FCHO2 FCHSD2 FCSK FDPS FDX2 FEM1C FEV FGD6 FGF11 FGF12 FGF18
FGF9 FGFBP3 FGFR2 FGFR3 FHL3 FIBP FIG4 FIGNL2 FILIP1L FITM2 FKBP10 FKBP3 FKBP4 FKBPL FLOT2 FLT3LG FMNL3 FMO5 FMR1 FNBP4 FNDC3B FNDC5 FNDC8 FNTA FOS
FOSB FOSL1 FOSL2 FOXB1 FOXC2 FOXD1 FOXG1 FOXH1 FOXJ3 FOXL1 FOXN3 FOXP1 FOXR1 FPGS FRA10AC1 FRAT1 FRAT2 FRG1 FRMPD1 FRS3 FSCN1 FSCN2 FSTL3 FSTL5 FUBP1
FUZ FXR1 FXYD3 FYCO1 FZD2 FZD8 G3BP1 G6PC2 G6PC3 GABARAP GABBR1 GABBR2 GABPA GABPB2 GABRA5 GADD45B GADD45G GAK GAL3ST3 GALK2 GALNT11 GALNT15 GALNT2 GALR3 GALT
GAMT GANAB GANC GAP43 GAR1 GAREM1 GARIN4 GARNL3 GARRE1 GARS1 GAS1 GAS2L2 GATA3 GATAD2A GATC GATD1 GBA1 GBF1 GCAT GCHFR GCLC GCLM GDF15 GDF5 GDF7
GDPD1 GDPD3 GEMIN4 GEMIN5 GEMIN7 GEMIN8 GET1 GET3 GFER GFOD1 GFOD2 GFPT1 GFUS GGCX GGN GGNBP2 GGT7 GHR GIGYF1 GINS1 GIT1 GJB4 GJB5 GJB7 GJC1
GJC2 GJD3 GLG1 GLI1 GLIS2 GLMN GLO1 GLRX2 GLT1D1 GLT8D2 GLTP GLTPD2 GLUD1 GMCL1 GMPR2 GMPS GNA11 GNA13 GNAI1 GNAI2 GNB2 GNB3 GNG13 GNG3 GNL1
GNPTAB GOLGA1 GOLGA6A GOLGA6B GOLGA6L10 GOLGA8B GOPC GORASP2 GOSR1 GPAM GPAT2 GPATCH1 GPD1 GPHRA GPN3 GPR12 GPR137 GPR153 GPR162 GPR19 GPR20 GPR62 GPR84 GPRIN1 GPS2
GPSM1 GPSM3 GPT2 GPX4 GRAMD2A GRAP GRAPL GRB14 GRB2 GRIA3 GRID1 GRIN1 GRIN2B GRK2 GRK4 GRK5 GRM2 GSDMB GSE1 GSN GSPT1 GSS GSTO2 GSTP1 GSX1
GTF2H2 GTF2H3 GTF2H4 GTF2I GTF2IRD2 GTF3C2 GTPBP1 GTPBP2 GUCY2D GUK1 GYS1 H1-0 H1-3 H2AC18 H2AC19 H2AC8 H2BC8 H3C14 H3C15 H3C4 H4C14 H4C15 HAAO HABP4 HACD3
HACE1 HAGHL HAP1 HAPLN3 HASPIN HAUS5 HBP1 HCFC1R1 HCFC2 HCN1 HCN2 HCN3 HDAC3 HDDC3 HDGF HDHD5 HEATR4 HEATR5A HEBP2 HECTD1 HERC3 HERC5 HERPUD2 HES1 HES3
HES5 HES6 HES7 HEXIM1 HEY1 HIBADH HIC1 HINT3 HIPK3 HIVEP2 HJV HLCS HM13 HMGA2 HMGB2 HMGCL HMGN2 HMOX2 HMX2 HNF4A HNRNPD HNRNPF HNRNPH1 HNRNPH3 HNRNPLL
HNRNPU HNRNPUL2 HOMEZ HOXC5 HOXC6 HOXC8 HP1BP3 HPCA HPCAL1 HPD HPS4 HRAS HS1BP3 HS3ST2 HS6ST1 HSD11B1L HSD11B2 HSD17B8 HSDL2 HSF2BP HSF4 HSP90AA1 HSP90AB1 HSPA1A HSPA2
HSPA6 HSPB1 HSPB7 HSPD1 HSPE1 HTR5A HTRA2 HYAL1 HYAL3 IBA57 ICAM3 ICMT ID1 ID2 ID3 IDE IDH3A IER2 IFFO1 IFI35 IFITM1 IFITM2 IFITM3 IFITM5 IFRD2
IFT20 IFT38 IFT56 IGDCC4 IGF1R IGF2BP3 IGSF8 IHH IK IKZF5 IL11RA IL13RA1 IL18R1 IL33R IL6ST IMPDH2 INA INAFM1 ING1 ING2 ING3 INHBA INHBC INHBE INPP5J
INSIG2 INSR INTS4 INTS5 IP6K3 IPO11 IPO13 IPO5 IPO8 IQCN IQGAP2 IQSEC3 IREB2 IRF1 IRF2BP1 IRF3 IRGQ IRX1 ISG20L2 ISLR2 IST1 ITFG2 ITGA10 ITGA4 ITGA6
ITGB1 ITGB7 IZUMO4 JADE1 JADE2 JAK3 JMJD8 JOSD1 JOSD2 JPH4 JTB JUN JUND JUP KANSL3 KASH5 KAT14 KAT6B KAZALD1 KCNA7 KCNAB2 KCNB1 KCNH1 KCNH2 KCNJ1
KCNJ14 KCNJ2 KCNK4 KCNK6 KCNN2 KCNRG KCTD15 KCTD18 KCTD19 KCTD2 KCTD20 KCTD21 KCTD6 KCTD8 KDM1A KDM1B KDM2A KDM3B KDM4C KDM5B KDM6B KDSR KEAP1 KGD4 KHK
KHNYN KIAA0586 KIF11 KIF12 KIF14 KIF1B KIF22 KIF26B KIF27 KIF2A KIFC1 KIFC2 KIRREL3 KIZ KLC2 KLF12 KLF6 KLF9 KLHDC2 KLHDC7B KLHL12 KLHL15 KLHL22 KLHL28 KLHL4
KLHL7 KLLN KLRG2 KMT2E KMT5A KPNA2 KPNA3 KPTN KRABD2 KRAS KREMEN2 KRI1 KRTAP13-1 KRTAP5-6 KRTCAP2 KYAT1 L1TD1 LAG3 LAMA5 LAMP1 LAMTOR2 LAP3 LARGE1 LARP4 LARP7
LARS2 LAT2 LATS2 LBR LBX1 LBX2 LCTL LDB1 LDB2 LDHA LDHC LEFTY1 LEMD2 LETM2 LETMD1 LGALS1 LHB LHFPL5 LHFPL7 LIG4 LILRA6 LILRB3 LIMA1 LIMS1 LIN28A
LIN54 LIN7B LIN9 LIX1L LLGL2 LMAN2 LMBRD2 LMNA LMNB2 LMO1 LMX1B LONRF1 LOXL1 LPCAT3 LPIN2 LPIN3 LPXN LRBA LRFN3 LRFN5 LRP12 LRP3 LRP4 LRP6 LRRC1
LRRC2 LRRC23 LRRC25 LRRC26 LRRC28 LRRC37A3 LRRC37B LRRC45 LRRC4B LRRC56 LRRC71 LRRC8A LRRC8E LRRN4CL LRWD1 LSG1 LSM11 LSM12 LSM2 LSM7 LSR LST1 LTA LTA4H LTB
LTBP2 LTBP3 LTBP4 LTBR LTC4S LUC7L2 LY6G6C LYPLA1 LYSMD3 MACROD1 MAD2L1BP MADCAM1 MAF1 MAFB MAFF MAFK MAK16 MAMDC4 MAML2 MAML3 MAN1B1 MANF MAP1A MAP1B MAP1LC3B
MAP2K1 MAP2K3 MAP2K7 MAP3K4 MAP4K5 MAP6D1 MAP7 MAP7D1 MAPK14 MAPK8IP1 MAPK8IP3 MAPKAPK3 MAPKBP1 MAPT MARCKS MARF1 MARS1 MARVELD3 MASP2 MAST1 MAT2B MATN2 MAX MAZ MBOAT7
MBTPS1 MCCD1 MCEE MCM4 MCM7 MCOLN1 MCUR1 MDC1 MDK MDM2 MDN1 MDP1 MECR MED12L MED13 MED15 MED21 MED23 MED25 MED31 MED4 MEGF6 MEGF8 MEIS1 MEIS2
MEOX1 MEPCE MESP1 MEST METAP1 METAP1D METAP2 METRN METTL1 METTL16 METTL17 METTL18 METTL25B METTL27 METTL2B METTL3 METTL5 METTL8 MFGE8 MFRP MFSD8 MGAM MGAT2 MGAT4B MGAT5B
MGRN1 MICALL2 MIDN MIER1 MIF4GD MIGA2 MIP MIPEP MIS12 MIX23 MKNK2 MKRN1 MKRN2 MLF2 MLKL MLLT11 MLN MLST8 MLXIPL MMACHC MMP14 MMP15 MMP16 MMP17 MMP23B
MMP24 MMP25 MMRN2 MND1 MNT MOB3A MOB4 MOGAT3 MORF4L1 MORN1 MORN3 MOSPD2 MPC2 MPDU1 MPHOSPH10 MPHOSPH6 MPZ MRAP MRFAP1 MRPL11 MRPL18 MRPL22 MRPL23 MRPL24 MRPL34
MRPL39 MRPL44 MRPL45 MRPL49 MRPL52 MRPL55 MRPS10 MRPS15 MRPS2 MRPS22 MRPS23 MRPS31 MS4A10 MS4A15 MSC MSH2 MSH5 MSL2 MSRB1 MTERF1 MTF2 MTFMT MTFP1 MTG1 MTHFR
MTMR14 MTMR3 MTMR9 MTNR1A MTSS1 MTSS2 MTX1 MTX2 MUC1 MUS81 MYADM MYADML2 MYB MYBL1 MYBPC2 MYBPC3 MYCBP2 MYCN MYD88 MYH7B MYL12A MYL12B MYL2 MYL5 MYL6
MYL6B MYLK4 MYO10 MYO19 MYO1B MYO1D MYO6 MYOM2 MYORG MZF1 N4BP1 N4BP2 N4BP2L2 NAA10 NAA15 NAA20 NAA38 NAA40 NAA50 NAA60 NAA80 NAE1 NAGK NANOS3 NANP
NAP1L1 NARS1 NBN NBPF1 NBPF14 NBPF15 NCAPG2 NCBP2 NCEH1 NCF4 NCOA5 NCR2 NCR3 NCSTN NDC1 NDE1 NDOR1 NDRG1 NDUFA13 NDUFA2 NDUFA6 NDUFAB1 NDUFAF3 NDUFB10 NDUFC1
NDUFC2 NDUFC2-KCTD14 NDUFS1 NDUFS7 NDUFV1 NDUFV2 NDUFV3 NECAB2 NECAP1 NECTIN1 NECTIN2 NEDD8 NEDD8-MDP1 NEDD9 NEK1 NEK5 NELFB NELFE NEMF NES NEU1 NEURL4 NEUROD2 NEUROG2 NEUROG3
NFATC2IP NFATC4 NFE2L2 NFE2L3 NFIX NFKB2 NFKBIB NFKBIE NFKBIL1 NFX1 NGDN NGLY1 NGRN NHLRC1 NHLRC3 NHP2 NIBAN2 NIFK NIPAL3 NIT1 NIT2 NKIRAS2 NKTR NKX2-2 NLGN1
NMB NME1 NME1-NME2 NME2 NMNAT2 NMRAL1 NMT1 NOC3L NOC4L NOG NOL11 NOL3 NOLC1 NOMO2 NOP10 NOP14 NOP2 NOS3 NOTCH2 NOTCH2NLA NOTCH3 NOTUM NOXA1 NOXO1 NPAS4
NPDC1 NPEPPS NPLOC4 NPM1 NPTN NPW NQO2 NR4A1 NR6A1 NRBP2 NRGN NRIP2 NRM NRP2 NRTN NSD1 NSD3 NSFL1C NSG2 NSL1 NSMCE3 NSUN3 NT5C2 NT5DC1 NTAQ1
NTMT1 NTN3 NTSR2 NUDT15 NUDT16L1 NUDT17 NUDT3 NUDT4 NUDT8 NUF2 NUFIP2 NUP133 NUP153 NUP54 NUP88 NUS1 NUTF2 NXF1 NXN NXPH3 OAT OAZ2 ODAD1 ODAD4 OGFOD2
OGFR OGT OLFML2A OMA1 OPA1 OPA3 OPALIN OPTC ORAI1 ORMDL3 OSBPL1A OSCP1 OSGIN1 OSR2 OST4 OTOS OTUD1 OTUD6B OTUD7B OTX2 OVCA2 OVOL1 OXSM OXTR P2RX1
P2RX6 P3H2 P3H3 P3H4 PA2G4 PABPC1 PABPN1 PACS1 PACS2 PACSIN1 PAFAH2 PAIP2 PALB2 PANK3 PAOX PAQR3 PAQR4 PARL PARN PARP1 PARP16 PARP2 PARP3 PATL2 PATZ1
PAX3 PAX4 PAX5 PBLD PBX2 PCBD1 PCBD2 PCBP4 PCCB PCDH19 PCDH8 PCDHAC1 PCDHGA11 PCDHGA8 PCDHGB7 PCGF1 PCGF2 PCLAF PCMTD1 PCNA PCNX1 PCOTH PCSK1 PCSK7 PCSK9
PDCD6IP PDCL3 PDE1B PDE4DIP PDE8A PDGFD PDIK1L PDK1 PDK3 PDLIM2 PDLIM5 PDLIM7 PDP2 PDS5A PDS5B PDSS2 PDXDC1 PDXK PDXP PDZD7 PDZK1IP1 PEBP4 PEDS1 PEDS1-UBE2V1 PENK
PER1 PET117 PEX11G PEX3 PEX5 PFDN2 PFKFB3 PFKFB4 PFKL PGA3 PGAP3 PGBD2 PGBD4 PGC PGF PGK1 PGP PGPEP1L PGRMC2 PGS1 PHB1 PHC2 PHETA2 PHF1 PHF23
PHF3 PHGR1 PHIP PHLDA2 PHLDA3 PHLPP1 PHPT1 PIAS3 PICALM PIERCE2 PIGF PIGO PIGU PIGW PIH1D1 PIK3IP1 PIM1 PIMREG PINX1 PIP4K2B PIP5K1A PIP5K1C PITPNC1 PITRM1 PITX3
PKD1 PKIB PKLR PKM PKMYT1 PKN2 PKN3 PLA2G15 PLCB2 PLCD3 PLCXD1 PLD2 PLEKHA1 PLEKHA5 PLEKHB1 PLEKHG4 PLEKHH3 PLEKHJ1 PLEKHM3 PLK2 PLK3 PLLP PLOD3 PLPP2 PLPP6
PLPPR2 PLVAP PLXNB1 PLXNB2 PMAIP1 PMEPA1 PMF1 PMF1-BGLAP PML PMP22 PMPCA PNKP PNLDC1 PNN PNPLA6 POFUT3 POFUT4 POLA1 POLDIP3 POLE POLH POLR1H POLR2A POLR2E POLR2H
POLR2I POLR2J POLR2J3 POLR2L POLR3B POLR3E POLR3GL POLR3H POMZP3 POP5 POP7 POR PPA1 PPARD PPFIA3 PPIA PPIB PPIL4 PPM1A PPM1E PPM1F PPM1J PPM1L PPM1M PPP1CC
PPP1R11 PPP1R12A PPP1R12C PPP1R15B PPP1R18 PPP1R1A PPP1R1B PPP1R3B PPP1R3D PPP1R9B PPP2CA PPP3CC PPP4C PPP4R1 PPP4R3B PPP5C PPP6C PPP6R2 PPRC1 PPY PRCC PRCD PRCP PRDM1 PRDM12
PRDM4 PRDM7 PRDM8 PRELID2 PRELP PRICKLE4 PRIMPOL PRKAB1 PRKAB2 PRKACA PRKAG1 PRKCG PRKCI PRKDC PRKRIP1 PRLHR PRMT1 PRND PROCA1 PROX1 PRP4K PRPF31 PRPF39 PRPF40B PRPF6
PRR14L PRR18 PRR22 PRR3 PRR7 PRRT3 PRSS35 PRSS36 PRSS57 PRSS8 PSAT1 PSD PSMA1 PSMB11 PSMB6 PSMB7 PSMC3 PSMD1 PSMD11 PSMD12 PSMD6 PSMD8 PSMD9 PSME3 PSMG3
PSPH PTBP1 PTBP3 PTCH1 PTEN PTGDR2 PTGES2 PTGIR PTMA PTMS PTOV1 PTP4A2 PTPMT1 PTPN14 PTPN4 PTPN6 PTPN9 PTPRG PTPRH PTPRK PTPRM PTPRN PTPRU PUF60 PUM1
PURA PURB PUS7 PXMP2 PXMP4 PXYLP1 PYCR2 PYCR3 PYROXD1 QDPR QKI QTMAN QTRT1 R3HCC1 RAB13 RAB14 RAB17 RAB19 RAB1B RAB25 RAB26 RAB2B RAB30 RAB34 RAB35
RAB36 RAB3D RAB8A RABAC1 RABEPK RABL2A RAC3 RAD1 RAD21L1 RAD51B RAD51D RAD52 RAF1 RAI1 RANBP1 RANBP10 RANBP9 RANGRF RAP1GAP RAP2A RAPGEF1 RARA RARG RASAL1 RASD1
RASSF4 RASSF7 RAVER1 RAX RBBP5 RBBP6 RBBP7 RBFOX2 RBM12 RBM15B RBM17 RBM19 RBM22 RBM25 RBM34 RBM42 RBM45 RBM5 RBPJ RBSN RC3H2 RCBTB2 RCC1 RCC2 RCHY1
RCOR2 RCOR3 RDH8 RELA RELL2 RENBP REPIN1 REPS1 RER1 RERG REST RETN REV1 RFFL RFK RFX2 RFXAP RGMB RGS14 RGS19 RGS6 RGS9 RHBDL1 RHBG RHEB
RHOB RHOC RHOF RHOG RHOT1 RHOT2 RHPN2 RIC8A RILP RIMBP3B RIMBP3C RIMKLA RIN1 RING1 RINT1 RIOK3 RIPK2 RIPOR1 RIPPLY1 RIPPLY3 RMDN1 RMDN3 RMND5A RMND5B RNASE1
RNASE2 RNASEH1 RNASEH2B RND2 RNF103 RNF103-CHMP3 RNF125 RNF126 RNF130 RNF141 RNF151 RNF166 RNF169 RNF181 RNF19A RNF208 RNF214 RNF220 RNF222 RNF224 RNF26 RNF39 RNF43 RNF44 RNF5
RNF7 RNH1 RNMT RNPS1 RO60 ROCK1 ROPN1 ROR1 RPA2 RPAIN RPAP1 RPAP2 RPL13A RPL18 RPL18A RPL23A RPL24 RPL26 RPL27 RPL27A RPL29 RPL3 RPL36 RPL36AL RPL3L
RPL4 RPL41 RPL8 RPLP1 RPP14 RPP25 RPRM RPS11 RPS12 RPS13 RPS14 RPS15 RPS16 RPS19BP1 RPS2 RPS20 RPS21 RPS25 RPS26 RPS27L RPS3 RPS3A RPS6 RPS7 RPS9
RPTN RRH RRM1 RRP1 RRP15 RRP1B RRP9 RRS1 RSBN1 RSF1 RSPH14 RSPH9 RSPO3 RTBDN RTEL1 RTL9 RTN2 RTN3 RTN4R RTN4RL1 RTP3 RTTN RUFY1 RUFY3 RUMY1
RUMY2 RUMY4 RUNDC1 RUNDC3A RUSC1 RUSC1-AS1 RUVBL2 RWDD3 RXRB RYK RYR2 S100A1 S100A13 S100A14 S100A2 S100A3 S100A4 S100A5 S100A6 S100PBP S1PR5 SACK1E SACM1L SAFB SAFB2
SALL4 SAMD10 SAMD14 SANBR SAP30 SARDH SARS1 SASH1 SAT1 SBF2 SBK1 SCAF11 SCAF8 SCAMP1 SCAMP3 SCAMP4 SCAMP5 SCAND1 SCAP SCARA3 SCARF1 SCG2 SCG3 SCGB1C1 SCLT1
SCN2B SCN4B SCNN1A SCRIB SDCCAG8 SDF2 SDF2L1 SDHAF3 SDHB SDHC SDK1 SDR39U1 SEC13 SEC22A SEC22B SEC22C SEC62 SECISBP2 SELENOM SELENOS SELENOV SEMA3B SEMA3C SEMA4A SEMA4C
SEMA5A SEMA6A SENP3 SENP5 SEPSECS SERINC5 SERPINB6 SERPINB8 SERTAD2 SET SETBP1 SETD1B SETD3 SETDB2 SEZ6L2 SF3A1 SF3A2 SF3A3 SF3B2 SF3B5 SFR1 SFTA2 SFXN2 SGCA SGCB
SGK1 SGO1 SGO2 SGPL1 SGSM2 SH2B1 SH2B2 SH2B3 SH2D3C SH3GLB1 SH3GLB2 SH3RF2 SHANK1 SHARPIN SHC4 SHCBP1L SHF SHH SHLD2 SHMT2 SHOC2 SHPRH SIAH1 SIDT2 SIGLEC10
SIGLEC9 SIGMAR1 SIK2 SIL1 SIN3A SINHCAF SIPA1L3 SIRT1 SIRT2 SIRT4 SIT1 SIVA1 SIX1 SIX2 SIX3 SIX5 SKA1 SKAP2 SKIC2 SKIC8 SKIL SKP2 SLAIN2 SLC11A1 SLC11A2
SLC12A6 SLC12A9 SLC16A10 SLC16A14 SLC17A7 SLC17A9 SLC19A2 SLC1A5 SLC24A1 SLC25A15 SLC25A16 SLC25A19 SLC25A22 SLC25A29 SLC25A32 SLC25A35 SLC25A36 SLC25A39 SLC25A40 SLC25A44 SLC25A47 SLC25A51 SLC25A53 SLC26A8 SLC27A4
SLC27A5 SLC2A11 SLC2A4 SLC30A5 SLC30A7 SLC33A1 SLC34A1 SLC34A3 SLC35A4 SLC35B2 SLC35C1 SLC35E1 SLC35G6 SLC37A3 SLC37A4 SLC38A2 SLC39A1 SLC39A11 SLC39A13 SLC39A2 SLC39A3 SLC39A4 SLC39A7 SLC39A9 SLC43A1
SLC44A1 SLC44A4 SLC49A3 SLC52A2 SLC5A5 SLC60A2 SLC66A1 SLC67A1 SLC67A1-AS SLC6A5 SLC6A6 SLC71A2 SLC75A1 SLC7A14 SLC7A4 SLC7A5 SLC7A7 SLC8A2 SLC9A1 SLCO4C1 SLCO5A1 SLITRK3 SLTM SLURP1 SLX1A
SLX1B SMAD4 SMAD5 SMAP1 SMARCA4 SMARCC2 SMARCD1 SMC3 SMG6 SMO SMTNL1 SMUG1 SNAP29 SNAPC2 SNAPC3 SNAPC4 SNAPC5 SNCG SND1 SNRNP70 SNRPA1 SNRPB SNRPD1 SNRPE SNRPG
SNX1 SNX17 SNX18 SNX22 SNX25 SNX3 SNX32 SOAT1 SOCS3 SOS1 SOST SOX12 SOX13 SOX15 SOX18 SOX4 SP1 SP4 SP5 SP7 SP8 SPACA4 SPAG16 SPAG4 SPATA18
SPATA20 SPATA2L SPATS2 SPDYE1 SPDYE6 SPECC1 SPECC1L SPEF1 SPEM1 SPEN SPG11 SPHK2 SPIB SPIDR SPOCD1 SPOP SPP1 SPPL2B SPR SPRED3 SPRY2 SPRYD4 SPRYD7 SPSB2 SPTLC1
SQLE SQSTM1 SRA1 SRCIN1 SREBF2 SRF SRL SRM SRP9 SRR SRRD SRRM3 SRRM5 SRRT SRSF4 SRSF7 SRXN1 SS18L2 SSBP2 SSC4D SSNA1 SSR1 SSTR2 SSTR3 ST3GAL2
STAC3 STAG1 STAG2 STARD10 STARD3 STARD7 STAT1 STAU2 STC2 STIM1 STIM2 STK10 STK11 STK11IP STK17A STK25 STK32B STMN3 STMP1 STOML1 STRA6 STRADB STRN3 STUB1 STX12
STX16 STX18 STX1A STXBP1 STYX SUCLA2 SUFU SUGT1 SULF2 SULT1A3 SULT1A4 SULT2A1 SUMF2 SUMO3 SUPT3H SUPT5H SUPT6H SUSD2 SUSD3 SUSD6 SUV39H2 SUZ12 SVIL SYCP2 SYNC
SYNGAP1 SYNGR3 SYNGR4 SYNM SYNRG SYT1 SYT17 SYT7 SYVN1 TAB1 TACC2 TACR2 TADA1 TADA2B TADA3 TAF6L TAFA3 TAFA5 TALDO1 TAOK1 TAOK2 TARS1 TARS2 TARS3 TAS2R38
TAT TATDN3 TBC1D13 TBC1D14 TBC1D17 TBC1D19 TBC1D22A TBC1D23 TBC1D24 TBC1D28 TBC1D4 TBCB TBCCD1 TBCE TBL1X TBL3 TBX10 TBX2 TBX6 TCEA2 TCEAL1 TCF25 TCF4 TCF7L1 TCF7L2
TCHP TCP1 TCP10L TCTN1 TCTN3 TDG TDP1 TDP2 TDRD7 TDRD9 TEAD4 TENT5B TESK2 TFAP2A TFAP2C TFAP4 TFB2M TFDP2 TFEB TFIP11 TFPT TGFA TGFB1I1 TGFBR1 TGIF1
TH THAP1 THAP11 THAP4 THAP5 THAP6 THAP7 THBS3 THG1L THNSL1 THOC1 THOC5 THOC6 THPO THRAP3 THRSP THTPA THUMPD1 THYN1 TIAL1 TIFAB TIGD1 TIGD4 TIMCC TIMELESS
TIMM10 TIMM13 TIMM22 TIMM44 TIMM50 TIMM9 TKFC TLCD1 TLCD5 TLE3 TLE6 TLL2 TLR5 TLR9 TLX2 TM2D2 TM7SF2 TM7SF3 TM9SF1 TMA7 TMBIM6 TMC1 TMC4 TMC7 TMCC1
TMCC2 TMCO2 TMED2 TMED9 TMEM102 TMEM106B TMEM106C TMEM107 TMEM11 TMEM135 TMEM141 TMEM143 TMEM145 TMEM150A TMEM17 TMEM170A TMEM175 TMEM177 TMEM179B TMEM198 TMEM200C TMEM201 TMEM203 TMEM205 TMEM219
TMEM223 TMEM237 TMEM270 TMEM41B TMEM44 TMEM47 TMEM52 TMEM54 TMEM59L TMEM63A TMEM65 TMEM86B TMEM87A TMEM88 TMEM97 TMOD3 TMOD4 TMPO TMSB10 TMTC2 TMTC3 TNF TNFAIP1 TNFRSF12A TNFRSF14
TNFRSF1A TNFRSF21 TNFSF13 TNIP1 TNK2 TNKS TNNI3 TNNT1 TNPO2 TNR TNRC18 TNXB TOB2 TOGARAM1 TOMM6 TOP1 TOP3B TOPORS TOR1AIP1 TOR1AIP2 TOX4 TP53 TP53BP1 TP53BP2 TP53I3
TPH2 TPI1 TPM1 TPM4 TPMT TPRA1 TPRG1L TPSAB1 TPSB2 TPSD1 TPSG1 TPST1 TRADD TRAF4 TRAF7 TRAK2 TRAM1 TRAPPC12 TRAPPC3 TRAPPC4 TRAPPC5 TRAPPC6B TRAPPC8 TRAPPC9 TREH
TRERF1 TREX1 TRIAP1 TRIB1 TRIL TRIM13 TRIM16 TRIM28 TRIM31 TRIM37 TRIM40 TRIM41 TRIM46 TRIM59 TRIM7 TRIM8 TRIP4 TRIP6 TRMT2A TRMT44 TRMT61B TRNAU1AP TRNP1 TRPC3 TRPC4AP
TRUB2 TSC1 TSC22D1 TSC22D2 TSC22D4 TSEN2 TSEN34 TSEN54 TSFM TSGA13 TSKS TSKU TSLIG3B TSLIG3C TSN TSNAXIP1 TSPAN10 TSPAN17 TSPAN4 TSPAN9 TSPO2 TSR1 TSSC4 TSSK2 TSSK4
TSSK6 TTC19 TTC21B TTC23 TTC27 TTC39B TTC4 TTC9C TTLL10 TTLL12 TTLL13 TTLL3 TTLL4 TTLL5 TTLL6 TUBA1C TUBB TUBB4B TUBGCP3 TUFM TUFT1 TUT1 TUT7 TVP23B TWF2
TXNDC9 TXNIP TYRO3 TYSND1 TYW1B U2AF2 U2SURP UAP1L1 UBA3 UBA52 UBAC1 UBALD1 UBAP2 UBB UBC UBE2D2 UBE2E2 UBE2F UBE2G2 UBE2K UBE2L3 UBE2M UBE2W UBE2Z UBE3A
UBE3D UBE4B UBFD1 UBL7 UBP1 UBQLN4 UBR2 UBR4 UBR5 UBR7 UBTF UBXN11 UBXN2A UBXN4 UBXN6 UCHL5 UCKL1 UCN2 UFSP1 UGCG ULK1 UNC13D UNC45A UNC5B UNC5CL
UNC79 UNC93B1 UNKL UPF1 UPK2 UPK3A URM1 USHBP1 USP12 USP15 USP18 USP22 USP3 USP35 USP39 USP42 USP45 USP5 USP53 USP8 USPL1 UST UTP15 UTP3 UTP4
VAMP2 VAMP4 VAMP8 VANGL2 VAPA VARS1 VARS2 VAT1 VCAN VCF1 VCP VDR VEGFA VEZT VIL1 VIRMA VKORC1 VMO1 VPS13A VPS13C VPS18 VPS33A VPS36 VPS4A VPS72
VRK2 VSIG2 VTA1 WAPL WASF2 WASL WBP11 WBP2 WDFY1 WDFY2 WDR11 WDR20 WDR31 WDR35 WDR36 WDR4 WDR41 WDR47 WDR48 WDR55 WDR59 WDR6 WDR73 WDR87 WDR90
WEE1 WHR1 WIZ WNT4 WNT7B WRAP53 WRNIP1 WWC2 WWP1 XKR8 XPO5 XPO7 XRCC1 XRN1 XTBD1 XYLB YAP1 YARS1 YARS2 YBX2 YDJC YIF1B YJEFN3 YLPM1 YPEL3
YPEL4 YTHDC1 YTHDF1 YWHAB YWHAE YY1 ZBTB11 ZBTB2 ZBTB32 ZBTB33 ZBTB35 ZBTB4 ZBTB45 ZBTB6 ZBTB7B ZC3H10 ZC3H18 ZCCHC4 ZCCHC7 ZCWPW1 ZDHHC1 ZDHHC12 ZDHHC17 ZDHHC5 ZDHHC8
ZER1 ZFAND2B ZFAND6 ZFHX2 ZFHX4 ZFP14 ZFP36L1 ZFP36L2 ZFP90 ZFP91 ZFPL1 ZFPM1 ZFTRAF1 ZFX ZFYVE1 ZFYVE19 ZFYVE26 ZFYVE28 ZG16 ZHX1 ZIC2 ZIC5 ZIK1 ZKSCAN5 ZMIZ1
ZMPSTE24 ZMYM2 ZMYM5 ZMYND19 ZNF101 ZNF143 ZNF146 ZNF148 ZNF174 ZNF18 ZNF181 ZNF197 ZNF219 ZNF225 ZNF24 ZNF250 ZNF26 ZNF276 ZNF277 ZNF282 ZNF286A ZNF296 ZNF3 ZNF311 ZNF318
ZNF326 ZNF329 ZNF335 ZNF34 ZNF341 ZNF347 ZNF358 ZNF385A ZNF394 ZNF395 ZNF397 ZNF398 ZNF408 ZNF416 ZNF425 ZNF432 ZNF436 ZNF451 ZNF484 ZNF503 ZNF512B ZNF513 ZNF517 ZNF518B ZNF521
ZNF527 ZNF554 ZNF564 ZNF565 ZNF575 ZNF576 ZNF580 ZNF581 ZNF596 ZNF597 ZNF598 ZNF608 ZNF622 ZNF638 ZNF664 ZNF678 ZNF681 ZNF683 ZNF692 ZNF703 ZNF704 ZNF706 ZNF707 ZNF740 ZNF746
ZNF747 ZNF76 ZNF768 ZNF770 ZNF771 ZNF775 ZNF782 ZNF821 ZNF843 ZNF862 ZNFX1 ZNG1C ZNG1E ZNHIT1 ZNHIT2 ZNHIT3 ZNRD2 ZNRF1 ZSCAN2 ZSCAN25 ZSCAN32 ZSWIM4 ZSWIM7 ZSWIM8 ZW10
ZWILCH ZXDC ZZEF1
